Organism: Homo sapiens
Source: miEAA, NPInter mature

microRNAs (15):
- hsa-miR-124-3p
- hsa-miR-143-3p
- hsa-miR-218-1-3p
- hsa-miR-3152-3p
- hsa-miR-320a-3p
- hsa-miR-320b
- hsa-miR-330-3p
- hsa-miR-339-3p
- hsa-miR-374a-3p
- hsa-miR-374b-3p
- hsa-miR-4271
- hsa-miR-4302
- hsa-miR-4770
- hsa-miR-6088
- hsa-miR-625-3p

microRNA set: KIAA1161
